# GO0046653 tetrahydrofolate metabolic process

Organism: Mus musculus
Source: miEAA, miRWalk GO mature

microRNAs (1):
- mmu-miR-124-3p
